Gene list: Bed nuclei of the stria terminalis, anterior division, magnocellular nucleus
Species: Mus musculus (genes given as human orthologs)
Database: Harmonizome dataset Allen Brain Atlas Adult Mouse Brain Tissue Gene Expression Profiles
Set type: tissue
Association: gene-tissue associations by differential expression of gene across tissues
Measurement: gene expression by in situ hybridization

High expression (752):
TMEM86A, FOXF1, METTL1, CFAP276, TXNDC2, NT5C1B, TFAP2E, GPR22, OR51A7, CYP17A1, XDH, TRIM55, NLRC5, NASP, ANKRD1, FAM221B, TRPM5, BICDL2, ASB7, PDZRN4, VCL, HBP1, PLA2G4F, STKLD1, HK3,
PIERCE2, TLR8, PNOC, CATSPERG, AAMP, OR5A1, ALDH1B1, MYL2, XPC, A1BG, COLEC11, ZFP30, RYBP, IL36A, SLC5A8, RIPK1, PHC3, PCDH8, CEACAM20, PEX7, SHC2, CIRBP, SETD1A, PCDH17, FOXM1,
TUBE1, TMEM215, CIB2, ANKRD65, EMC8, GALR1, SQOR, SYDE2, CLDN14, ECEL1, PGR, SEC61A2, MBD3L1, ADAMTS18, XRRA1, OTOR, ZNF518A, XPO6, LOC728392, OPRK1, IBA57, DOCK6, CLEC4G, SNX4, C17orf58,
SEPHS2, IFT74, GART, LRRC10, SPMIP10, TP73, TOMM20, GPR87, GPC3, LMOD3, TEX22, NEMP2, SNAPC2, COP1, DCP1B, C4orf33, MAGOHB, VPS28, ESR1, ARVCF, MYO1A, HYPK, P2RY2, GRID1, FBXL18,
RFC5, PPP1R3A, LRRC52, TMPRSS15, RPS15, N4BP1, SNX31, MRM2, NDFIP1, TMED1, LRRC25, CDK5RAP3, GEMIN5, DICER1, SORCS1, TRPM6, STOX1, USP34, PCDH11X, ZFHX4, USPL1, MTIF3, TNFRSF13C, AR, ZNF25,
PYROXD2, HOXA10, ZBTB21, RAB27B, GNPDA2, YDJC, KMT2B, PBX1, TOX4, TMEM179, ZNF655, IL36R, ITGB3, TCF21, SLA2, PDS5B, SMARCA4, ANKRD45, TCF3, ARMC2, GRIK1, ZNF483, SCML4, NENF, CTC1,
BLCAP, TAC3, CHD1L, NAT10, PFDN4, PHF13, RHBG, URI1, BSDC1, TTC38, GALNT2, DHX57, PLA2G3, OSBPL1A, GABRG1, RTL3, WNT16, OIT3, APOBEC4, SLC44A2, ZBTB34, HSD11B1, ZBTB14, GGA2, MEST,
C22orf23, OR4K5, PUS7, KAT14, PCCA, SEMA3C, FAM53A, CEP68, CRIM1, KLHL21, SHE, PRF1, CNPY4, MYG1, CPSF4, TOP1MT, MINAR2, BRD1, CDK5RAP1, DBR1, PDE11A, UBE2M, CABYR, THAP4, ZMYM6,
ZBTB33, RPS21, GOLGA7, NUDT16, RXFP3, TLR9, MAGED1, SLC25A29, CDR2L, DSCAM, SLC35E3, CYP4A22, CD300LG, GAL, CATSPER3, TRIM66, RBM6, BCAP29, COQ8B, DOCK2, IQCE, B3GNT1, RHBDD2, IFI44L, KLHL29,
SOCS3, HCAR2, FABP4, PPP1R3G, GAP43, IFNA4, PROM1, BLOC1S2, TOP3A, MESD, RESP18, CTH, ANKRD27, SLC40A1, SERINC4, ASCL1, TLX2, XPO1, CADM1, MAPT, MKNK1, WT1, CYB561A3, TEX56P, CPT1B,
SLC1A4, NAGS, SPINDOC, ARMC12, COL2A1, JMY, TLR1, PIK3C2G, RPS26, L3MBTL1, MAPKAPK5, C16orf96, SMARCAD1, IGSF6, EPM2AIP1, TSKU, PEX3, NGB, TAOK3, DNAAF6, OTOF, GNAI2, PRMT1, TEAD4, TRO,
EFNA5, PAPPA, ANKRD9, VCPKMT, FMO5, SYCE3, ZC3H12D, TSN, RBM12, ZFP92, SECTM1, SIGIRR, CCDC17, TRAPPC1, TBC1D10C, SLC28A1, PCDH18, ATXN7L3B, MYO15A, PNMA5, GFRA1, GLG1, POLR3B, ISYNA1, FSTL5,
NT5C, ITPRIP, MMP8, C1QC, RING1, STX11, TDRD6, GALC, TFR2, BORCS5, LHX6, INPP5D, NKAPD1, RNF186, INTS14, SHBG, C1orf162, KTI12, NTS, P3H3, RCE1, SPECC1L, CRH, SYTL4, BRME1,
TPMT, NNAT, NRSN2, IRAK1BP1, PCED1B, UPF3A, MMP19, REV3L, SSTR1, NTAN1, PTBP1, BRCA2, FGD6, TAS2R4, SLC28A3, ILDR1, TRIM40, ZFYVE27, CORO1C, PNMA3, TXNDC5, OR1I1, NOTCH4, TBX6, ATXN10,
FAM50A, TMEM229A, RUNDC3B, FAM32A, SSBP1, TEX47, MIXL1, RNASE6, AGR2, GOLGA4, DEPDC7, RAD54B, PAFAH1B2, ESR2, RNPEP, MAN2B2, CALCR, ENO4, ODAPH, RPS24, MC4R, MB, MPL, RRAS, GPR55,
KDM5A, THSD7B, PTPRG, GTF2H2, EEF1B2, DDX55, USP11, GPR62, PRSS50, COL4A2, TFCP2, SYT6, BRMS1L, SSH1, ZNF512B, SLC43A3, PDIA6, MRM3, VSIG2, TLE1, NCAPG2, AP4M1, ASB10, WDR33, SRSF1,
ADGRG1, GNAT3, TENT5A, MFSD2A, PRPF38A, OSCP1, CRB1, RRS1, IGSF23, ZNF846, ADNP, MAGEB1, CASP6, SACK1B, NPHP3, LOC100505767, UNC5D, IBSP, FAM120C, COQ7, GUCD1, CSE1L, CPA5, RBBP9, TMEM59L,
NUP205, ULK3, CHD9, SNCAIP, FGFRL1, ADGRF1, SYNE2, CADPS2, LMLN, CD79B, CD209, ARHGEF16, IRF7, TDRD1, KISS1R, PNMA2, VAMP7, NCAM1, HDGFL3, GDPD2, ALOX15, PLCD3, ADAM30, FBXO17, MAP3K1,
KPRP, TREX1, NR2C1, NAA16, CCSER1, ZFHX3, CFAP74, RNASE13, HACL1, DHX38, LRRC45, GAD2, GPR101, GOSR1, LOC102288414, PRSS37, MST1, SLC25A21, C1QTNF7, GPBP1L1, TMEM183A, SH3BP5L, AKAP8L, USP43, HSF4,
UROS, P2RX1, MBD5, GTSF1L, SMO, RPF2, PLEKHA3, ZNF839, MAP1S, RINL, RBBP6, RPL3L, POU2F2, RPS3, NPY2R, PEG10, RPS19, CES3, GRAMD1A, GSTP1, ASIC3, ALK, AIDA, VPS51, ERP29,
R3HDML, FAM111A, ZNF205, NPY1R, ZFP64, HAP1, IL1B, PMS2, FBXO47, CNOT6L, PARP8, CYB561D1, SCN10A, GABRQ, FREY1, ZFR, MAP3K8, CENPN, FKBP15, CRABP1, MTTP, TP53BP1, TPO, CUTC, MAGEH1,
FBXO3, KLK12, LIN7C, GPR139, MSLN, ANKRD13D, GTPBP4, PXYLP1, SLIRP, BOC, ATG16L2, SLC12A1, PM20D1, RWDD2A, PCTP, DPY19L2, EBNA1BP2, GPX6, CMTR1, ORMDL1, PEX12, TAS2R42, NT5E, C19orf44, CTTNBP2NL,
HOXD4, KAZN, NEO1, CCL17, TRPC5, C2CD4A, ZNF208, WDCP, OXT, ADISSP, NALCN, RBPJL, HSPE1, RGS17, KIAA0930, TACR2, UBAP2, STK25, HAL, HDAC6, CD99L2, GLIPR2, LDOC1, SYPL2, TXNDC11,
MPP7, USP29, COMMD8, VAMP3, CDC27, RDH12, HTR7, KIFAP3, RXFP2, OC90, HSPA2, PPM1M, GATC, SPOUT1, SPCS2, SETD4, CCNYL1, ALAS2, APOA1, CCNJ, GRB10, MARCHF7, OR6B1, CFAP410, LGALS12,
S1PR3, CNPY3, DLG5, TRIQK, ERICH1, SH3GL3, SAMD14, PCDHB12, RIPK3, HAUS6, BBOX1, ERBB4, RAD51B, KLHDC8B, VN1R4, PSMG1, CDKL3, SOX4, TRHR, MYCL, OR6F1, HMGB4, LTO1, ESYT3, CNTROB,
CYBB, BCCIP, FLCN, CCDC90B, GNAT2, ALG8, GALNS, DNTTIP2, PACC1, CSPG4, MEMO1, UBL5, VAT1, MAP2K3, CENPH, ENKD1, ATAD1, FLT3LG, SLC32A1, CCDC18, KDELR2, HIP1R, RNASEK, FBXO10, NR2E1,
DYNC2H1, CTSG, HM13, GOT1L1, GABRR2, COPG2, ADRA2A, RTL5, TNFRSF10A, TRIM24, TAAR5, ZNF667, RSPH4A, ZMYM5, DSC2, SDHA, IRF8, FANCL, CCT6A, PRPF6, POLR2C, TSR2, NEUROG3, NMU, DGKK,
MTA2, N4BP2L1, CHAF1B, MTG2, ICA1L, MORN1, CYB5R2, PALS2, POPDC3, KLRG1, NLRP6, AHCY, ITGAM, SHOC2, AURKC, GHR, ZFP57, MED28, CCNA2, OS9, SYTL5, ZNF689, PRLR, DNAJB13, MMP7,
CDH4, STRAP, PRPF38B, GHRL, MYL1, CDKN2C, ENTPD2, RNASEL, GPR50, CXCL2, CDC7, WSB1, ADAM12, EXOC7, TOPORS, FOXR1, PHF5A, ZSWIM5, CACNA1D, TRH, GREB1, PFDN5, PABPN1, CPLANE1, RRP7A,
SOFU1, BLOC1S6, AZI2, TNFSF18, SMC6, SART1, TBC1D25, RTL6, SLC26A3, TMEM121, KCNK18, EED, FRMPD2, ZNF236, ENOX2, EFNA4, RFC1, SCN5A, RNF25, ZAP70, FAIM2, TBC1D13, KLHL10, BAG2, RPS23,
APOL6, ARHGAP27

Low expression (612):
GALNT9, MBD1, TDRD9, NRN1L, SLC4A5, ENDOV, KLHL42, CDON, PHLDA2, ADAM18, TIGD5, HAUS3, SLC51B, KIAA0825, LAMC2, NOTUM, ZFAND2B, RASEF, HEMK1, PHPT1, PTGIS, UTP14A, MORN5, B3GALT4, SIAH2,
CCDC13, ABCD2, C16orf90, ZNF358, CIITA, SOCS4, LGI4, PODN, GPCPD1, TAS1R2, TNFAIP8, ERF, KDM8, ABHD6, GINS4, ZRANB3, HSD17B14, MCM9, PRDX4, ARHGEF28, RGS6, H2BC7, OCSTAMP, TCF23, PPARG,
MKNK2, KRT73, KCNJ3, NAALADL2, CLIC3, YEATS4, VPS13A, PARP10, MAN2A1, S100A9, TNNI2, NFATC4, PCDHA2, ZNF8, TAF2, CLPB, NOTCH2, UBQLN3, HOXD12, ASB12, KCNU1, CLEC4F, LIG4, ZKSCAN3, ENO1,
KIF13B, VEGFD, SPRY1, CD164L2, PADI1, NEUROD1, KAZALD1, C4orf50, HAPSTR1, CLDN22, GLRX3, ABHD16B, ATP8B1, CDK5RAP2, ACTC1, PCDHGA7, RBBP4, OR4D6, KRT25, EHMT2, PCK1, ZBTB10, POP5, ADAT2, PCDHGB3,
TNMD, AGTPBP1, PEAR1, RIMS4, ZCWPW1, LRRC34, SYVN1, USP44, IRAG2, PRSS22, REEP4, SOAT1, ZBTB42, ADORA1, PPP3CC, HAS3, EIF1AY, NUP155, PLA2G2D, IQCK, CBLN3, SCFD1, HDAC4, CISD3, TARM1,
NOX1, CXXC5, NKAP, MREG, TNFRSF25, GTPBP1, OCA2, PTCD3, RBL2, CCDC186, CLYBL, INSR, PKN3, YAE1, SSU72, TSEN54, ELP4, PPP4R3B, LIPK, PRR29, TAAR2, MEX3A, ADPRHL1, IL5RA, RAP1B,
USF3, FBLN5, LARGE2, GLRX2, ARMC3, PKLR, FBXW8, PRSS38, DSN1, CCNG2, POP1, SCRT2, SPICE1, TEDC2, MED20, SULT2B1, STARD10, PSMB3, MATCAP1, LRRIQ3, GNA12, NPM3, HELQ, OTC, BDKRB1,
TFDP2, DOCK3, PAN2, IQUB, SUCNR1, FAAP24, ATP2C1, TSPAN12, STRIP2, EML4, ACACB, TMPRSS5, ASGR1, CYP2C8, LDLRAD3, ANG, PRCP, MPZ, STAP2, MCEMP1, SIAH3, TPCN1, TBL1XR1, PGS1, NFIC,
CEP43, LAMTOR3, IKZF5, COQ9, OR4E2, FAR2, LSMEM1, NOP10, TMEM184C, DPEP1, AMZ1, WDR44, TUBB1, MLXIPL, RSPO4, SHPK, PCDHGB1, PPP1R14B, NUFIP2, BLZF1, POPDC1, ZNF438, JMJD4, GNB5, OXNAD1,
SLCO4A1, NEK6, ADCY1, DESI2, CYP4F12, YPEL4, NFIB, PPIL4, RTN4RL2, ERCC6L2, RPGRIP1, NOD2, PIGG, CFAP100, SMYD4, SEPTIN5, ROPN1L, DBP, URB1, ZSWIM8, CNN3, WWP1, ITM2B, ATP6V1G3, GTF2E1,
RPA2, CTHRC1, ST6GALNAC3, UBE2F, CFAP96, ASPG, AHNAK2, MBNL3, KLF11, ADAMTSL4, MAPK13, SPTB, YTHDF1, RAB11A, CDH26, DCLK1, AIRE, PRDX6, SLC30A3, STK39, TSPAN9, VPS18, TCF12, KRTAP13-2, LGALS3,
FZD9, PPM1K, SLC4A1, PPARGC1B, ADAP2, OR51T1, S100A14, LRRTM3, ERBB2, UBE2D1, PCDHB16, BTBD9, SPA17, OSTN, RUSC2, CARD19, SLAMF6, RCC2, FBXL15, TRAF2, NUDT22, NOL10, NUP133, PPP1R13B, SAMD15,
SPATA20, CD2, GFOD1, TMEM116, TSC22D4, ZIC2, RPS18, NETO2, FBXO48, CDK14, MSANTD1, LIM2, POU2F1, PACSIN3, PTRH1, SLC38A12, COX10, NOTCH1, MDK, UPP1, PDCD10, LPAR3, CWF19L2, ALOX12B, SSTR3,
GAB3, VTI1A, PACRG, RBFA, RMND5A, XPO4, FAM78A, APBB1, CCDC60, LMF1, CYSLTR1, ZNF282, MOS, NUAK2, IWS1, PIH1D1, ACTL6A, ZFP69, ASCC1, EXTL3, ZNF717, SLURP1, HKDC1, RHOU, RWDD1,
SV2B, BIN3, HOXC13, TCIM, GML, H1-2, GXYLT2, PSD4, PCDHGB7, OVOS2P, NPPC, DCK, SLC25A46, ITGA9, ADCK2, GRAMD2A, GEMIN6, ULK1, HMGCL, TLE3, ZBTB18, PAFAH2, KRT77, IDI1, GATA6,
KMT5A, SERPINB9, CMTM3, TMEM44, NFKBIB, PLA1A, ZC3HAV1L, CAPN1, TMEM139, INTS6L, TMEM69, PDIA5, LOC102723903, DNPEP, ZBTB17, NLRP10, MANEA, ZNF567, EPHX4, LDLRAD4, BICD2, TCAIM, VASH1, SARDH, SLC17A7,
WDFY2, PDGFA, PAIP1, FOXH1, C18orf54, LRRC57, TRAPPC6A, GNA13, C1R, SCNN1B, GPR84, CFAP43, UBASH3A, TRIM29, ATP23, SGMS2, CKMT2, TMEM225, PCCB, TMED6, TMEM52B, C2orf76, TICAM2, SLAMF9, AKT1S1,
GRK1, ASGR2, FSTL3, PLEK2, LRRC14B, PATJ, RAG2, ATP7B, KDM7A, KLHL31, ZFP62, TBC1D8B, RIBC1, RAB43, SCYL3, CCDC191, WLS, MYBPHL, NAA20, SCN8A, SMPDL3B, PTPN4, PRKAG1, DARS1, IL11RA,
GAPDH, DUSP5, HYLS1, CDT1, CPM, KLHL27, BLNK, SERF2, TMEM174, C11orf86, SLC3A2, RALGAPA1, STON2, RGS3, RAB32, TXLNA, HECW1, LIPF, KRT31, MYOG, PCLAF, MZB1, KCNN4, HS1BP3, WDR89,
TMEM98, GIMAP6, DUOX1, C11orf87, GLIS3, GPBAR1, GNPTAB, LATS2, IL12B, PIEZO2, HORMAD2, ANKS1A, RAB38, SCX, SPP2, BAP1, CSGALNACT2, TKFC, CYTH3, IP6K3, RIN3, ZNF317, ASF1B, TRAF1, THG1L,
TRIM16, TRIM37, USP18, OXLD1, GRAMD1B, ZNF559-ZNF177, UBE2G1, CFAP221, GPR4, TMEM221, LARP6, SIAH1, RTEL1, FAM178B, TLX3, TGFBRAP1, NDUFB6, CARNS1, CYREN, MARVELD3, GPRC6A, NRN1, NUP54, TRIM60, GALK2,
PLAAT3, PPAT, BTBD2, MRPL54, ARHGEF2, RPTN, GINS3, KCNMA1, HAPLN2, TUBD1, CCNG1, UNC119, ACOX2, FBXW7, GRM4, FNTB, EFCAB14, IGFALS, CLGN, CRISP1, RARA, SUN1, PDHX, GTF2A1, SLC39A4,
ZC4H2, CHERP, GALE, TMCO4, HDDC3, SHOX2, UBA3, MTUS1, FBXW5, SIX6, C5orf52, FOXK2, CCDC126, MCM2, DGLUCY, RNF112, KRT79, NLRP2, PNPLA5, FJX1, RP1, CRAMP1, MRPL11, CRYBG3, PYCR1,
SELENOI, DLX4, CEP57L1, YTHDF3, POLG, SMC2, SPMIP3, RHPN1, ADTRP, TTLL7, HERPUD2, RHOBTB1, ZMIZ1, SORBS1, HOXD3, PPM1B, SPATA4, MEOX1, SNX11, PCSK2, SLC37A4, KATNB1, OSR1, TAP1, ECM2,
NMT2, ZNF706, MAK16, MBD2, TBC1D22A, SPMIP8, GRID2IP, DEXI, C5AR1, SLAIN1, PCYOX1L, SYNCRIP
